Disease: SLC12A2-related autosomal recessive neonatal-developmental delay-intellectual disability-feeding difficulty-sensorineural deafness syndrome
Species: Homo sapiens
Database: Orphanet rare diseases and associated genes
Description: A rare form of SLC12A2-related developmental delay-intellectual disability-sensorineural deafness syndrome characterized by profound global developmental delay, impaired intellectual development, absent speech, sensorineural hearing loss, and hypotonia (present at birth). Patients have poor overall growth with severe feeding difficulties associated with gastrointestinal anomalies (including gastroesophageal reflux, midgut malrotation). Secretory dysfunction (including tear, sweat, and saliva production) causing dry mouth and recurrent bronchial mucus plugging are commonly observed. Differing from other form of the syndrome, these patients are often present with mild and non specific dysmorphic features (narrow forehead, oblong face, low-set ears, wide mouth, mandibular prognathia) and have multiple malformations (gastrointestinal, brain, choanal).
Identifier: ORPHA:633021
Parent terms: is a SLC12A2-related developmental delay-intellectual disability-sensorineural deafness syndrome

Associated genes (1):
- SLC12A2 (solute carrier family 12 member 2): disease-causing germline mutation(s), PMID:34797034
